Organism: Homo sapiens
Source: MSigDB 2026.2.Hs, GO biological process

Members (22):
- ABHD5 (abhydrolase domain containing 5, lysophosphatidic acid acyltransferase)
- APOA4 (apolipoprotein A4)
- APOA5 (apolipoprotein A5)
- APOC2 (apolipoprotein C2)
- APOH (apolipoprotein H)
- CNEP1R1 (CTD nuclear envelope phosphatase 1 regulatory subunit 1)
- CTDNEP1 (CTD nuclear envelope phosphatase 1)
- DAGLB (diacylglycerol lipase beta)
- DGAT2 (diacylglycerol O-acyltransferase 2)
- GPLD1 (glycosylphosphatidylinositol specific phospholipase D1)
- KAT5 (lysine acetyltransferase 5)
- LDLR (low density lipoprotein receptor)
- MFSD2A (MFSD2 lysolipid transporter A, lysophospholipid)
- MIR29B1 (microRNA 29b-1)
- NR1H2 (nuclear receptor subfamily 1 group H member 2)
- NR1H3 (nuclear receptor subfamily 1 group H member 3)
- PLIN5 (perilipin 5)
- PNPLA2 (patatin like domain 2, triacylglycerol lipase)
- PRKACA (protein kinase cAMP-activated catalytic subunit alpha)
- SCARB1 (scavenger receptor class B member 1)
- SLC27A1 (solute carrier family 27 member 1)
- SREBF1 (sterol regulatory element binding transcription factor 1)

Gene set: GOBP_POSITIVE_REGULATION_OF_TRIGLYCERIDE_METABOLIC_PROCESS
positive regulation of triglyceride metabolic process
Exact source: GO:0090208
